Organism: Homo sapiens
Source: TransmiR v3, ChIP-seq

Level 1: binding at a predicted promoter (2):
hsa-mir-12136, hsa-mir-6846

Level 2: binding at a promoter supported by high-throughput data (1):
- hsa-mir-612

Transcription factor: RFX7 (regulatory factor X7)
